Organism: Schizosaccharomyces pombe
Source: PomBase single-locus phenotype annotations

Genes whose perturbation gives this phenotype (3):
- hva22 (ER membrane organization protein, HVA22/TB2/DP1 family protein): yep1delta(114-130) (partial_amino_acid_deletion, Not assayed or wild type, Western blot assay) PMID:37939137; yep1delta(131-150) (partial_amino_acid_deletion, Not assayed or wild type, Western blot assay) PMID:37939137; yep1(1-131) (partial_amino_acid_deletion, Not assayed or wild type, Western blot assay) PMID:37939137; 2 more
- epr1 (ATPase co-chaperone protein): epr1-FFAT (amino_acid_mutation, Overexpression, Western blot assay) PMID:32735772; epr1delta (deletion, Western blot assay) PMID:32735772
- scs2 (VAP family protein): scs2delta (deletion, Western blot assay) PMID:32735772

Phenotype: decreased reticulophagy during cellular response to endoplasmic reticulum stress
A cellular process phenotype observed in the vegetative growth phase of the life cycle in which autophagic degradation of the endoplasmic reticulum occurs to a lower extent than normal during a cellular response to endoplasmic reticulum stress.
Identifier: FYPO:0007446
Synonyms: decreased endoplasmic reticulum autophagy during cellular response to endoplasmic reticulum stress; decreased ER autophagy during cellular response to endoplasmic reticulum stress; decreased ER-phagy during cellular response to endoplasmic reticulum stress; decreased reticulophagy during cellular response to endoplasmic reticulum stress during vegetative growth; decreased reticulophagy during cellular response to ER stress; reduced reticulophagy during cellular response to endoplasmic reticulum stress
Parent terms: is a decreased reticulophagy during vegetative growth
